DEAF1 (DEAF1 transcription factor)
Homo sapiens, ChEA3, Enrichr query co-occurrence library

Content: the 300 genes that most often appear with the factor in gene lists submitted for enrichment analysis

Co-occurring genes (297):
NCOA3, BHLHE40, PXDN, LRIG1, HOOK2, PKN1, EGR1, ITM2C, PRNP, HOOK1, PDPK1, HHAT, DNPEP, CELSR1, CACNA1A, MLF2, MRTFA, FANCA, TRAF3, MYC, GNPDA1, PRKCSH, DDIT4, JUN, CTDSP2,
FASN, CHD6, PTP4A3, DDR2, PLPPR3, ID3, ACOT7, AURKB, ACTB, RNASE12, ABCB1, JUND, NCOR2, CDKN1A, NFIX, NFIC, SREBF1, AHNAK, MRPS12, HMGA1, AKT1, PGAP3, DDOST, MELTF, SLC7A5,
DHCR7, IRS2, SMIM29, ID2, FLNB, MAZ, JUNB, RERE, POLR1G, PLEC, INF2, DPYSL2, MXI1, NEURL1, POLR1B, NAPSA, BTBD2, NFIA, GAA, FOXP1, MKNK2, TSPAN4, DVL1, MRPL41, ID1,
DUSP6, SGK1, SOX4, ZMYND8, SERPINB8, NR5A1, TCF7L2, CIRBP, RALGDS, FOS, ARID1B, BAIAP2, AGRN, PKM, TLE5, ZFP36L1, COLEC11, LY6E, SSBP4, CITED2, TCF7L1, ARHGDIA, CIC, CAMTA1, GC,
ARID5B, DUSP12, TSC22D1, GDF15, PITRM1, DGKZ, FOXO3, CRIP2, LRP5, FGFR1, EPS8L2, IGF1R, ALDOA, SLC25A22, FADS1, CEBPB, EEF2, CKB, FBRSL1, GSN, EPRS1, GAPDH, THRA, SRCAP, VEGFA,
HSPB1, GNAS, TSC22D3, BASP1, POLR2D, TTYH3, CYFIP2, TM7SF2, LTBP4, IER2, MAP2K2, SOAT2, TNK2, TUBB2A, RNASEH1P1, SIGIRR, GADD45B, TINAGL1, CHEK2, MAPK3, NPDC1, TRIM28, FYN, GADD45A, CADM1,
MRPS7, MXD4, CTSD, ZFHX3, ANKRD11, RORA, PIGU, FGFR3, CCND1, B3GNT2, MYH9, BIN1, MEF2D, ATP13A2, NAV2, BSG, ALCAM, KDM4B, CST3, SLC2A1, GAMT, BTG2, RGS2, DHRS3, DNMT3A,
ARRB1, ADM, NR2F6, BCL11A, APP, RPS6KA2, SMAD7, TMEM80, CD44, ATF3, RAP1GAP, CUX1, DLEC1, FN1, NOP53, HSPA8, TRIO, SRMS, SLC1A5, LDHA, SOCS2, KLF10, MACROD1, VEGFB, INSIG1,
ACTN4, SMARCA2, NR4A1, IVNS1ABP, ARID1A, IRF7, SMAD3, GPX4, RPS15, CMIP, NPPC, VSIG2, MGLL, ASNS, AP2A2, EGR2, ATP5F1D, HPCAL1, PACS1, SERPINE2, CTBP1, MBD3, VAMP2, RUNX1, EEF1A2,
AGAP3, CADPS2, SERPINH1, CD81, LGALS12, NEDD4L, CREBBP, ATP1B1, NR4A2, HRAS, PFKL, GRN, TIMP2, TAGLN2, HDAC4, PDE4B, USF2, COL18A1, FKBP5, MARCKSL1, PKD1, LMNA, ITPR1, APOE, CRTC1,
SMARCA4, SULF2, ZFPM1, PFN1, KHSRP, ENC1, FEM1C, ZFP36L2, TGFB1, ULK1, MACF1, CD9, PIGQ, STAT6, GIT1, FSCN1, HIPK2, RHOB, NDRG1, SATB1, PTEN, ZYX, DST, CHPF, ZBTB16,
CSTB, ABR, COL1A1, PGF, BCL6, FZD9, SHANK2, H2AX, STK11, SQSTM1, MEF2C, TCEA2, GNB2, KLF13, ADGRL1, ACTG1, STXBP1, CSNK1G2, JUP, CXXC5, FABP5P1, AHDC1
